Transcription factor: ttx-3 (LIM/homeobox protein ttx-3)
Species: Caenorhabditis elegans
Database: TFLink, small- and large-scale evidence

Targets (18):
- spcs-3 (Signal peptidase complex subunit 3)
- atad-3 (ATPase family AAA domain-containing protein 3)
- cha-1 (Choline O-acetyltransferase)
- idhg-1 (Isocitrate dehydrogenase)
- sre-23 (Serpentine Receptor, class E (Epsilon))
- nrde-2 (Nuclear exosome regulator NRDE2)
- ttx-3 (LIM/homeobox protein ttx-3)
- ceh-10 (Homeobox protein ceh-10)
- ser-2 (G-protein coupled receptors family 1 profile domain-containing protein;Tyramine receptor Ser-2)
- mlcd-1 (Malonyl-CoA decarboxylase, mitochondrial)
- hen-1 (HEsitatioN behavior)
- inx-18 (Innexin)
- kal-1 (WAP-type 'four-disulfide core)
- mrps-28 (Mitochondrial Ribosomal Protein, Small)
- spe-48 (UBA domain-containing protein)
- ceh-23 (Homeobox protein ceh-23)
- sra-11 (Serpentine receptor class alpha-11)
- atx-2 (Ataxin-2 homolog;Sm domain-containing protein)
